# immunodeficiency 21

Organism: Xenopus laevis
Source: Alliance of Genome Resources disease annotations
Evidence codes: IEA electronic annotation

A primary immunodeficiency disease characterized by profoundly decreased or absent monocytes, B lymphocytes, natural killer (NK) lymphocytes, and circulating and tissue dendritic cells with normal or nearly normal T cell numbers that has material basis in heterozygous mutation in the GATA2 gene on chromosome 3q21.3.

Associated genes (2):
- gata2.L (GATA binding protein 2 L homeolog): marker via orthology, IEA based on GATA2 (Hsa) | implicated via orthology, IEA based on GATA2 (Hsa)
- gata2.S (GATA binding protein 2 S homeolog): marker via orthology, IEA based on GATA2 (Hsa) | implicated via orthology, IEA based on GATA2 (Hsa)

Identifier: DOID:0111947
Synonyms: COMBINED IMMUNODEFICIENCY WITH SUSCEPTIBILITY TO MYCOBACTERIAL, VIRAL, AND FUNGAL INFECTIONS; DCML; dendritic cell, monocyte, B and NK lymphoid deficiency; DENDRITIC CELL, MONOCYTE, B LYMPHOCYTE, AND NATURAL KILLER LYMPHOCYTE DEFICIENCY; GATA2 deficiency; IMD21
Parent terms: is a autosomal dominant disease; is a primary immunodeficiency disease
